L-AP4
Homo sapiens, DSigDB

Evidence: ChEMBL activity

Targets (1):
- CYP1A2 (cytochrome P450 family 1 subfamily A member 2): AC50 31622.8 nM
